Organism: Homo sapiens
Source: GenCC gene-disease validity submissions

Genes (1):
- NAA20 (N-alpha-acetyltransferase 20, NatB catalytic subunit): limited (autosomal recessive, Ambry Genetics); strong (autosomal recessive, Labcorp Genetics (formerly Invitae)) PMID:34230638; limited (autosomal recessive, G2P) PMID:34230638 PMID:37191084; strong (autosomal recessive, PanelApp Australia) PMID:34230638

Disease: intellectual developmental disorder, autosomal recessive 73
Identifier: MONDO:0030533
